GO term: negative regulation of mesenchymal cell proliferation involved in ureter development
Species: Canis lupus familiaris
Database: Gene Ontology annotations
Description: Any process that decreases the frequency, rate or extent of mesenchymal cell proliferation that contributes to the progression of the ureter gland over time. A mesenchymal cell is a cell that normally gives rise to other cells that are organized as three-dimensional masses, rather than sheets.
Identifier: GO:0072200
Parent terms: is a negative regulation of developmental process; is a negative regulation of multicellular organismal process; is a negative regulation of mesenchymal cell proliferation
Regulates: negatively regulates mesenchymal cell proliferation involved in ureter development
Aspect: biological process
Evidence codes: IEA electronic annotation

Genes annotated directly (1):
- BMP4 (bone morphogenetic protein 4): involved in, IEA
